intestinal epithelial structure maintenance
Sus scrofa, Gene Ontology annotations

A tissue homeostatic process required for the maintenance of the structure of the intestinal epithelium.

Identifier: GO:0060729
Synonyms: epithelial structure maintenance of intestine; maintenance of intestinal epithelium
Parent terms: is a maintenance of gastrointestinal epithelium
Aspect: biological process
Evidence codes: IEA electronic annotation; ISS sequence or structural similarity

Genes annotated directly (1):
- SOX9 (SRY-box transcription factor 9): involved in, ISS

Genes annotated directly: involved in, IEA (4):
INAVA, HSPB1, TLR4, IL10RA
